# RNF2 (ring finger protein 2) (part 2 of 5)

Organism: Homo sapiens
Source: TFLink, small- and large-scale evidence

Targets, continued:
MTHFR, KIAA1143, PPIB, TNFRSF11A, G3BP1, C3orf70, RAB26, KATNBL1, ARL14EP, NAA35, DOK3, CCDC88A, RABAC1, ERBB3, IMP4, CXCL16, KRTCAP2, ETS2, NRBP2, LBHD1, LTAP1, PIK3R6, UQCR11, WIPF1, SCYL3,
SMIM14, ATP6V1G3, STRA6, HOXD10, AZI2, TGDS, RANGAP1, GPRIN2, PAX1, TMBIM1, CDK5R2, CSPG5, A4GALT, DOCK6, EXOC3, GOLT1B, ANKRA2, KLF16, OR5AN1, UQCC3, H4C1, MISFA, RNF135, RASL12, COL21A1,
HSPA14, BRMS1, LRIG2, RPL5, LRRC36, PEBP4, ZNF280B, ARHGAP10, TLR3, ADRA2C, PATL2, ECRG4, TLCD1, CCNJ, KIAA1549, NUP85, LAMA3, FAM131B, INMT, NELFE, AP2M1, SNRPD1, NUP160, P2RX7, USP11,
IFT25, GNL1, ZBED11, ALDH1L1, THTPA, PTDSS1, CFAP69, PPFIA3, ALG3, POT1, SLC6A19, KDELR2, GAS2, LPXN, FRMD5, E2F6, LIFR, HSPA8, BPNT1, C4orf36, MC1R, CNOT8, ATG14, ZWINT, TGFBI,
PFKFB3, ZNF175, HSD17B2, LGALSL, TADA2B, HMGB3, CCDC174, ZNF620, TERF2, H2AC6, RASGEF1B, NUP37, SGTB, ARRB1, SLC27A2, PCDH19, JAKMIP1, ARHGEF25, KCNQ2, DIPK1A, TMEM254, SDCCAG8, AGT, CBR1, SLC16A11,
GPR148, ZFP28, CNPY3, CLDN5, TNIP2, SLC38A9, CPQ, VCL, FAM241B, COQ2, OSM, PPP2CB, MCOLN2, XRCC6, SEC61A1, TRAJ21, ZNF548, ZNF57, LRRC8C, ARL14, ZNF75D, KDM7A, TTC38, GARRE1, DUOX1,
TPM4, DPEP3, EDARADD, CGNL1, LRSAM1, CTSD, ZFP36L1, C1orf50, ANAPC13, MOK, ZNF300, CDKAL1, SPINT2, OLFML2B, GRM2, LETM1, DRD1, TMUB2, ZNF778, SERINC4, SAP30L, XPA, TBC1D22A, MANBA, ZNF503,
VPS50, HGF, NOS3, ARHGEF28, RIOX1, AP4B1, MEIS3, RAD51C, RILP, ADGRE2, MAG, ZNF423, PSMB5, TMEM33, GPC5, SEC14L4, ACP1, FBXL12, RBMS2, SBSPON, SLC27A3, ANKRD10, SPDL1, CFDP1, PALM3,
BARHL1, IL12RB1, MEX3C, HEXA, ASB7, EHD1, MRPL38, KIF23, CA13, ZNF77, GIGYF1, FCF1, TWIST2, SYCP2L, NEU1, DPF3, DDX21, PFDN6, OR1J2, PCNA, RBCK1, PPP2R3B, BCORL1, PITX1, NDUFC2-KCTD14,
SLC5A2, POLR2M, ATP5ME, HSF4, IGF1R, MYO6, SHANK2, GBGT1, EIPR1, CUX1, ENTPD3, YJU2B, RPS10, NAV2, SLC26A6, SPX, PAFAH1B3, PPP4R1, CFAP298, BEST4, COX6A1, SPTY2D1, BBS10, EED, CCK,
ANGPTL6, GLRX, VPS13B, PPIL6, FOXN3, ZFHX2, METAP2, HNRNPUL1, SIRT4, AQP1, CRISP2, HTR3B, SFXN5, RIPPLY2, ZNF614, SPIN2B, CWF19L2, NCAPH, STIMATE-MUSTN1, FOXRED1, TTC21B, GEMIN2, TEX55, FKBP10, FOLR2,
QRICH1, ZIC4, EXT1, KSR1, TMCO4, APOO, EPB41L5, TUBA1B, ACSS3, LRRC71, MAFK, RNASE4, STAT5A, ARHGAP11A, VPS52, TRGV4, GPR150, IRAK4, PJA2, PIK3IP1, AKR7L, IKZF4, SLC16A5, NAT10, CGN,
NOSIP, CCM2L, EMC10, LMAN2L, SNX16, PCDH7, TRDMT1, SETD1B, DNAJC7, SOCS7, SEZ6L, PSMD4, NMUR2, EFNA5, CCDC122, RELA, TMUB1, C19orf73, FBXO43, RAPGEF1, DMTF1, MEOX1, BIN1, SYNE2, IGLV1-44,
IL40, DLGAP2, PDK2, NUDT4, KMT5B, ELAVL1, TMEM191B, BARX2, SNX24, NPSR1, DNAJB5, DOK4, VIPR1, SCD5, ADGRD2, FAR1, CHD3, METTL5, USP18, TMEM248, CSTF3, TACC1, VASH2, NUAK1, PTX3,
FNTA, CEPT1, OCIAD1, CFAP36, SLA, UFL1, SAT1, CALCB, SPATA13, LY86, PPAT, ATP6V0A1, SNCG, DUSP22, EYA2, COMMD5, C20orf204, PFKFB4, ENTR1, ZFYVE9, ASXL3, IGDCC4, JAK1, WDR3, HOATZ,
TRPV2, UCP2, ABHD18, ANGPTL4, NXPH4, CCDC61, TRAJ28, GFRA2, CCDC127, POMT2, IREB2, ZNF225, PRF1, ZNF564, BCAS1, ATG4C, CSNK1D, DLG5, TMSB15A, UBL5, RAB15, CACYBP, PACS1, SQSTM1, STX6,
RRP36, ZC3H7A, CAMK4, EIF4E2, RELCH, PHETA2, UBL4A, RPS14, NCKAP5L, ZNF90, SON, PLEKHG3, CCDC170, PITPNC1, TPRG1, DTD1, PBK, RAP1GDS1, TMEM255B, NID2, RAB20, MRPL55, CLN6, ATG9A, IFNGR2,
PNMA1, TMED2, ZNF627, APLF, GRM4, RNF111, DPP3, SMC1B, FBXO41, RALGPS2, P4HA3, HSBP1, SF3B4, CCDC28B, ZNF675, RDH12, TMPRSS13, HP1BP3, NOTCH3, RAB10, ADIPOQ, ZNF251, TRIM6, ZNF683, PPP3CC,
ACTR3C, IQGAP1, KLHL28, SLC25A33, ARHGEF40, NAT9, EFNB2, SRCAP, DNAAF4, ZNF789, CTSS, APEX2, RRAD, SBDS, GIPC2, PRKCSH, MBD4, APC2, RANGRF, CPTP, BACH1, ADRA2A, WNT7A, CPLX2, ALG12,
TM7SF2, IFNA1, DCTN4, MMACHC, GTF2B, YIF1A, RBM43, ZNF488, NALF2, TMEM150A, TPRA1, MFSD6, CDK5, TLX2, ZNG1C, SLC7A8, ARID3B, ZNF709, FBRSL1, CPLANE1, IFT88, PRKAR1A, MTF1, UTP20, LMNTD2,
EFCAB11, TMPO, KHSRP, PNRC1, RPS11, GAS2L1, SMIM19, ATP5MF, C12orf76, SYCN, CEBPD, ONECUT1, MAPK7, DGKD, SAMSN1, METAP1, CLRN1, CCT6A, PPIA, ZNF24, ZC3HAV1, ASH1L, NUDT2, PPOX, TMEM109,
SCN4B, LRRC10B, SHC1, H2AC20, CLIP1, SNORC, PDSS1, BLOC1S2, UBALD2, CUL1, CARS2, SLC37A2, CD47, ZNF195, AFDN, PLEKHA1, ITGA7, DIS3L, HTRA4, GNAL, UBR5, C5orf52, FAM228A, THSD4, SLC67A1,
CYP4F12, METTL6, SLC25A21, ARL15, LEO1, ZBTB6, ERVW-1, TOB1, ELK4, NRF1, KCNIP1, KIF2C, PSME4, UBFD1, RBMS3, TNFRSF1A, EPCAM, MRPS18B, RTKN, DBT, BDH1, SLC12A2, BEST1, RIMS3, FAM167A,
SLFN12, ESPN, TOM1, VASP, NOTUM, CCDC85B, PGR, NKD1, FSBP, CD55, ING4, RDH13, CHMP2B, ESPL1, CDK14, TBC1D20, DMKN, MT1X, RAD23A, SPAG5, MYO1B, CFAP263, HOMER3, FAM76A, HAPLN2,
DERL1, RCL1, CUTC, ATP6V1G1, CYGB, ZNF782, FGFR4, C3orf52, ERC1, LIMD2, MYO1E, IQCK, MELK, MTCL3, EXO5, P2RY11, ATP10D, CLIC1, NFATC2, TNRC6A, NACA2, GPBP1L1, RPS6KB1, ZBTB47, IVNS1ABP,
YAP1, CFAP107, NUFIP1, MIF4GD, LAMTOR4, CACNA1D, PSMD9, RUNX1, TRAPPC1, TGFA, ADSS1, CXCR4, IGLV3-32, TNIP3, GRK4, ALG5, RUSF1, BLTP2, PROSER1, C19orf12, PCED1A, RBPMS2, DCUN1D4, FTL, HILPDA,
TTLL5, TIMM13, IPO8, CCBE1, ARK2C, MYZAP, EEIG2, NPTXR, SLC23A2, RIIAD1, DPY19L3, KCNQ4, FRYL, RBM11, PPP4R3A, SRPK2, DRC7, IFI30, MGST2, DGKA, BORCS7-ASMT, SAMD14, CTDSP2, ZNF286A, DNAAF1,
DNM2, VMA22, SETD1A, BRD4, STK35, PPP3R1, FOXK1, TRIM8, RAB33B, GTPBP8, CTIF, TBC1D1, WDR17, CAAP1, METTL18, DARS1, CD33, ADGRV1, CELA2B, SAP18, PLA2G12A, PRDX5, SACK1F, ADH6, SLC25A4,
SVBP, NEMF, NUP188, GRB7, ESX1, RAI14, PAK3, SRFBP1, CMBL, CCDC78, EMG1, CIMIP6, NRDE2, DUXB, RDM1, PDE3B, TOMM20L, NOC3L, PTS, RNF208, ZFPM2, TCEAL5, R3HCC1L, ALDH8A1, GUF1,
ETF1, FOXN2, NSMCE1, OSBPL1A, CCDC15, ACAT1, C5orf34, KIF3C, DDX52, WNT1, CARMIL2, NDUFAF3, SF3B2, SMG5, OSBPL2, BDNF, CYB5A, NADK, ANKRD11, TWNK, ZNF177, CYCS, SH2B1, SRA1, PPP4R4,
TMCC3, FAXC, PHYH, RAB19, GRIN2C, CTF1, RHOH, APBA2, ZNF213, GOLIM4, ZNF264, TFB2M, CMC2, TP73, SELENOT, PPIL3, RBM15B, GALNT1, ZNF215, SLC25A28, RBM25, CFAP73, HOOK2, HBP1, TRAJ34,
TSSK2, FMC1, TOM1L2, MOB1A, RLBP1, KIF15, CENPH, NELL2, ALG10B, GNA12, FDX2, TMPRSS11D, NACC2, PARP15, LRP2, RAB1A, CCNO, CTNNAL1, WNT6, CHAF1B, RBM23, CYSRT1, LMBRD1, KRT24, COMMD9,
POLR2I, FOXD3, ACTG1, ATN1, FGF22, ATP5PD, SPAG4, ANKRD63, KHDC3L, CAGE1, ATAD2, MT1H, ADRA1B, APBB1IP, RPRD1A, RCOR3, COL4A1, PEF1, TULP4, PDIA4, ZMYM2, CHIC1, LRRC20, SLC26A1, DCPS,
ATP5MC3, L1CAM, TMEM79, KPTN, RBM3, USP42, MYD88, JARID2, C5orf63, SET, EPHB1, RNF215, NDUFA8, ANP32B, EDN3, WWP1, FRRS1, PWWP3A, MYRFL, ELOVL2, GEMIN6, DNASE1L1, TRAFD1, ENOX2, DR1,
PSMB6, PHKG2, STIP1, PPP2R1B, ZNF233, GABRA4, MMP25, MGP, IPCEF1, POGK, MTPN, RPL3L, PHF21A, CUZD1, PCID2, PARD6A, SNX5, SERBP1, SDF4, STAT1, HACD1, C4orf54, L2HGDH, LALBA, OVGP1,
SLC6A5, QTMAN, FHIP2B, SLCO4A1, SOX7, CREB1, PLEKHG5, TNFRSF8, STBD1, ABI1, ZBTB41, ZBTB46, ACOX2, AKR1A1, WIPI1, CENPS-CORT, PRKG1, MIER1, MED27, CENPQ, STRIP2, CFAP43, PPP1R15B, ARCN1, SPRED3,
CYP1A1, ATXN1, SLC67A2, ZNF891, NOP10, PIMREG, ALAD, ARL4A, ABCD3, MARCHF4, TSNAX, NTMT2, POLR1B, GSAP, POLR3B, DCST2, SNRPA1, IL15RA, EVA1C, TIMELESS, XPC, JPH3, PGM1, TMEM247, RGS19,
NPC1, ATP5MF-PTCD1, SYNGR3, PLCXD3, CAPN13, VAX2, FAAP20, KLB, ICAM4, BFSP1, SLC60A1, CFD, DHX15, EEF1AKMT4-ECE2, MAP2K7, HRCT1, RABGGTB, IGLV3-10, APC, RAPGEF5, BTBD10, CYP4V2, SPMIP2, PLK2, ANKRD12,
CCDC175, DDX28, TATDN3, SLC27A4, SIGLEC7, ARHGEF18, ATP6V1G2, LONRF3, FLT3, PFDN1, CCDC134, SPTB, KICS2, ENTPD7, PANX2, TPM3, TSPAN9, CMKLR2, HSPB2, WBP11, OSGIN2, PCYT1A, OASL, SLC22A4, YTHDF3,
NAPRT, ALG14, CEP78, ATG10, BOC, RHBDF2, CEP162, TENT2, RTL5, SCAPER, CCDC125, PARP6, NECAB3, OR2K2, CCDC160, UQCR10, BCL9L, TBC1D9B, ASS1, ZFYVE19, CLCNKB, GPR39, MARK4, SLC39A1, MAFG,
BIVM, PTGFRN, S100A11, MTCL1, MLC1, TFAP2C, CAMK2N2, ONECUT3, EMILIN2, MEAK7, NR1I3, CACNB4, GABBR2, AP1G2, NR4A2, CHST4, ERN2, SHC2, UACA, ANKRD20A4P, SF3A3, H2BC15, FLYWCH1, CD1D, HOXB1,
TRAPPC2, MRPL12, CABLES1, CYTH3, NDE1, DARS2, CHRNA9, SETD3, CYB561, RETREG1, ZNF549, LGR4, SBK3, BCDIN3D, ARHGEF39, TIMM23B, SIK2, SLC18A2, GFI1B, RPL13A, B3GNT3, LCE1C, RADX, ITGAM, WEE1,
C1QTNF1, VPS8, PHEX, XKR9, ZZEF1, IRF5, TRIR, FASTK, CNRIP1, CCDC86, TMED9, FAN1, CRYM, GRIN3B, RCSD1, H2AC14, CYBRD1, TRBJ2-2, MAZ, CHORDC1, PDK4, TGFBRAP1, ATP9B, FA2H, LRRC49,
TSPAN32, CWF19L1, GTF2E2, NSMCE3, HMBOX1, SLC1A5, DNAJA3, GLUL, HPDL, CCDC112, NDUFA5, CPNE7, SRRM5, NXPE3, RIF1, WNK1, XRCC4, PHLDB1, PPP1R14B, KCTD1, DENND4A, SHOC2, MASP2, CKS2, TRMT11,
TOR3A, HTT, SLC22A15, GOLGA8A, DAZAP2, PYCR1, ITGB4, ZNF180, NES, SHANK3, ZDHHC23, KNDC1, DORIP1, CNST, RIOK3, TRMT61A, TDRD3, HCFC1R1, USP9X, ASCL1, HEMK1, GPATCH4, NBPF11, COA1, ACTR1B,
RUBCN, ZNF12, WASF1, MME, TRAJ33, KDM2B, ZSCAN32, PJA1, MAPKAP1, SMG1, E2F7, KIF6, ELP1, NAPB, VPS26C, ATP6V1C2, ZC3H4, STXBP1, DTL, ZNF721, SEC14L2, LMO3, PLEKHA5, CD160, COQ10B,
CEP170B, FBXO32, CISD3, SOX21, RBM20, DIP2A, ZFAND5, NUB1, TRAF4, FBXO9, CRTAP, CFAP90, RAD1, CEP83, IKBKE, CDC42SE2, WDR12, ZC3H12D, SETMAR, MN1, NIPA1, ZNF550, COCH, EIF1B, KL,
CDK3, ZFC3H1, UBLCP1, JPT2, CATIP, AGTPBP1, ZFY, ADGRB2, ANKRD30A, FCN1, CA14, EIF4EBP3, ASNSD1, ZNF222, PAPSS2, FBXW4, H2AC11, REM1, ARHGAP33, KANK1, ZNF391, ZNF594, DIDO1, ANXA7, SRSF8,
YIPF2, UPP1, CENPC, H2AC4, CASQ1, CD163L1, PRCP, PLIN5, PLEKHA7, DIRAS2, FAM47E, FBN2, ZNF414, SURF2, DAPK2, ARFGEF3, MON1B, SCRIB, GOLT1A, SUSD6, POM121C, PPP1R1A, NFKB2, RPL23A, RWDD3,
METTL16, SRSF11, HOXB2, EFNA1, MAP3K20, BAG4, ZNF143, CTSC, EID1, TMEM26, PPIL4, EIF2B2, SP7, IMMP2L, DYNC2I1, CREG1, SYNPO2, PLEKHH1, RHOD, FCRL6, ZNF133, RPS6KA5, EID2, RNF166, C1orf35,
DACH1, PLAA, IFI27L1, FANK1, GRSF1, PSMA6, SNPH, RCE1, GBF1, B4GALT1, NIF3L1, PPA1, SPTA1, VWA7, PHF1, ZMYND19, NTSR1, FAM111A, NHLRC3, OSER1, OGFRL1, RAB38, CD36, MYLK3, ZCCHC7,
TULP1, LDB3, PPFIA4, SELENON, CZIB, SCLT1, KIAA1671, USP48, RPL35, PIH1D2, SLC33A1, MITF, ZNF672, ZSCAN29, GBP4, POLD2, HYAL4, CSMD3, HIRIP3, HCN2, SS18, SPRR5, MTMR4, PHIP, TXNDC9,
TXLNG, TMEM51, PHLDB2, ANXA3, GPATCH3, CCDC9, SFMBT1, MMRN2, PTPRD, ENY2, RALGDS, SDHAF1, GM2A, CCNA1, SLC4A4, HDGFL1, METAP1D, ALG10, NEDD8-MDP1, ADH5, ZNF496, TMOD1, HAAO, NEDD4L, HIKESHI,
RAB3GAP1, ZFYVE21, TRAF2, ZDHHC14, SLC25A15, SKIC8, KLK1, ZNF747, FGL2, LMCD1, MINPP1, ZNF30, PIK3R2, MAVS, GSDMA, ARHGEF15, TRIM16L, ALDH5A1, ERICH6, C8orf44, SIDT1, NFU1, TUBB3, DIPK2B, TMEM134,
SLA2, NAAA, P2RX2, KRCC1, FAS, TRBV4-1, TRAJ23, ZBTB5, MYO5B, RPL27A, PGAM5, DGKK, TIAL1, SLC16A3, INSIG2, UBAC1, GEMIN7, GPR137B, UBA52, SMAD3, N4BP3, RESP18, SF1, NME2, FKBP15,
PKN2, CILP2, PRR19, RABEPK, LRRC3B, RTL8A, TLE3, TMEM63A, NCBP2, THNSL1, PYURF, QPCTL, RPS19, ANXA4, KPNA3, SFMBT2, ATG2B, CNTLN, NOL12, PSMC4, LIME1, RRAGB, TFAP2E, TRIM3, DOP1B,
IPO5, TAB2, SIRPA, CISH, MPPED1, TBC1D30, TAF1, PPP2R5B, SUZ12, TTLL12, NCOA5, GLO1, MRPS31, TMEM168, ZNF274, ASB13, MGST3, TCTA, TRAF7, KCTD14, ZNF438, RELL2, TTF2, ARHGEF2, TSPAN10,
TMEM37, SPSB3, GLUD2, RIPOR2, NCR2, CPN1, LDLRAD3, MINDY3, KLK12, CADM1, N4BP2L2, VWCE, SATB1, WDTC1, ZIK1, CEACAM5, SUSD2, CYP3A5, COL27A1, TFAP2D, LYSMD3, ATP6V0B, UNC13A, LGALS12, CPEB3,
RCC2, DNAH11, ZC3H3, GTF2H3, FAM180A, TXNDC11, TMEM160, TENM3, RPS15A, TMEM231, ATXN3, ASAH2B, EXOSC10, MRPL52, BCL2L13, TOR1B, FANCC, KIF20A, RFLNA, KREMEN1, S100Z, PDXDC1, ARMCX5, HECTD1, CAPN12,
BBS5, DGUOK, LSM10, CALB1, LDB2, CA5B, CLHC1, AFG2B, PARP16, MTMR11, SRRD, TNKS2, PEDS1-UBE2V1, MAGOHB, TRIO, PEX2, ADAMTS5, CEP70, CASTOR1, EDN2, GSDMD, CRAMP1, KLK10, SAMD11, DYRK1B,
ADAMTS6, REXO4, PACRGL, CP, SSX2IP, FAM168A, NME1, ARIH1, MACROH2A2, CNOT11, EPM2AIP1, BNIP3, TRBV18, PPP1CA, ESYT1, GARIN2, CHCT1, CENPT, GRM5, STAC2, LSM8, TRAPPC3, STAT4, VPS13D, RP1,
KYAT1, TRIM61, ADIRF, SLITRK1, TMEM101, KANTR, ANKMY1, ACOT8, FOSL1, AP3S2, EOLA1, HOXA4, ARSK, ACSL6, TGFBR1, DMBX1, LIPT2, CLPSL2, PNPLA2, NOP16, FAM124B, SHFL, SNRPC, PAFAH1B1, IFT43,
MIER3, PSIP1, MORC2, HSD11B1, SCD, MZB1, ERGIC1, NUDT8, KCTD18, PROZ, MCM10, WASF2, HSF2, PRL, TMEM18, RFPL2, LRRC63, RNGTT, DESI2, HLTF, CDX2, TAF6, TMEM158, PIGC, ANO4,
RNPS1, SNRPG, KRR1, SOCS2, KCNJ15, MICAL1, EEPD1, LAMB1, NDUFS6, GALNT11, LEMD2, MRPL58, R3HDM2, CCDC91, TUBA4A, TGFBR2, EXOG, CTRB1, SLCO4C1, ZNF234, DENND4B, NKAIN2, DENND6A, CHML, RAP2C,
TTC39A, SYCP3, HSPA9, F7, TNFRSF18, ZSCAN5A, RPF1, HSBP1L1, NEURL3, NET1, MRPL43, ACSBG1, CACNA2D2, MMP2, PRR5L, ZNF385A, HES6, FEM1A, CACNB3, REX1BD, RPL41, ACOX3, DSG2, DACH2, URB1,
PGRMC1, OTUD3, FAM50B, CASKIN1, TAF2, PSME3IP1, ZC3H11D, FZD4, CXXC1, LTBP3, RGL3, TMEM54, BRINP3, TBX21, PKP4, DNAJB6, TPRKB, GNG10, GPX8, KDM5B, C3orf85, RNF114, TMEM229A, TMEM65, CCNF,
MTFP1, PPP1R13L, RNF11, CCNJL, ZNF580, THAP5, JRK, TC2N, DPH7, ARHGAP32, NKPD1, TBX5, CR2, FOXRED2, RHOV, MCM7, DDIAS, IL17C, PRMT3, CLCN7, VPS37B, CCSER2, HEATR5B, NATD1, BASP1,
MAEL, GPR107, COG3, EPC2, ESAM, RBM7, PPP4R3B, OGT, ZBTB33, POLR2H, THEM4, FGFR3, RPUSD1, CHCHD4, JSRP1, NEFL, TBC1D17, GNPDA2, H2BC26, FAIM, OST4, PXN, SLC9D1, RHNO1, PRPF38A,
CA11, TMEM219, CACTIN, CRACR2B, ADAM23, PLAG1, MOGS, TCEAL1, SLC52A1, NR2C2, ZNF224, CCDC188, DROSHA, SMPD4, CABYR, BSDC1, DSN1, RCN1, HDAC1, DTX3, TSPOAP1, PRKCZ, RNF41, GIMAP8, GPC1,
GSTT4, WNT8A, DUSP1, PYY, SLF2, ZNF773, ZSCAN20, TRAPPC9, DPF1, PLA2G4A, IL4R, NHSL2, SOX13, MINDY4, STPG1, GIMD1, ETV6, WDR89, PLCXD1, PFN2, AGXT2, PSMB1, ELF3, DCAF1, KBTBD6,
NFE2L2, SLC45A2, CAV2, CCR5, SVIL, TTC7B, PGPEP1L, HELB, TSEN2, MTCH2, PHACTR3, B9D1, PPP1R3C, RAC3, ANAPC11, ALG1, LRRC47, BIRC7, RNASE11, TRAP1, TIRAP, TRIB3, PERP, PHETA1, ZNF573,
RPRD1B, SDHAF2, ATP13A1, FOXA2, LSP1, CHAMP1, SIT1, SPATA24, HOMER2, RFX3, KCNG1, KY, PHB2, RSRC2, BMPER, SHLD2, CMPK1, TMEM86A, UHMK1, NCOA7, PLAGL1, PLEKHA2, KBTBD7, USP40, BBOF1,
G6PD, LRRC2, MBNL3, GORASP1, TNFAIP2, FMN1, U2AF1L4, CRTAM, KRTAP9-1, PGLS, KIF4B, WDR74, ZBTB3, ZBTB17, CETN3, SSTR1, ARL6, RTEL1-TNFRSF6B, CYP2E1, BACE2, GUK1, DUSP13B, TMEM220, TOP2B, PTPRK,
PIGK, UBE2O, PTK7, FSCN2, ASPHD2, C10orf67, TMEM39B, IFIH1, ZAR1, GCDH, ASTN2, GMPR, H3-3A, CCDC51, KRIT1, MAD2L1BP, RAB40C, EDEM1, OR6J1, SLC35H1, RBM39, ZSCAN23, ZNF804A, AKIRIN1, ERLIN1,
LMOD1, TIA1, PSMB7, UBR2, PCGF5, ECH1, ZC3H6, C3orf80, BCR, NCAPG, LRIG3, PRKAG2, SH2D4B, SYT6, POC5, BCOR, UNC119B, ZNF212, VRK3, PCDH8, GRB10, MLX, TK1, CALM3, FBRS,
PRPSAP2, MAML2, CDC6, ZEB1, SYTL2, HLA-C, SLC25A45, B3GAT3, SYCE3, BIN2, PLEKHA8, COPB1, SLC35C1, RPRM, WSB2, TIMM10, ANKRD40, REPS1, YDJC, CFAP410, RRAGD, ANKRD34B, AFMID, NSMAF, CD163,
SRSF12, INSYN2B, CRY2, RMND5B, ZNF416, XRCC1, RUNDC1, CNOT4, APOH, LOC645967, KDM3B, LAS1L, SYCP2, TMPRSS5, PRC1, METTL26, KLF8, MMP19, GLT8D1, KRT27, POLD4, FOXD1, ARMC2, STYXL1, PAAF1,
FBXO36, KLRG1, BTG3, IGLV1-40, HSP90AB1, RBM22, TSLIG1, CDHR2, IRX5, CCR10, CPNE2, AK5, AREG, VIPAS39, UIMC1, CCDC88C, SLC20A1, RNF32, PPP1R13B, KCNH8, CYB5B, CYTIP, EDC4, PIGQ, PPP5C,
PHF12, NR1I2, ARHGAP8, RTP2, PTP4A3, EMX1, MT1HL1, ROR1, SYNPO2L, ACOT13, AGER, SEC14L5, CRADD, NMU, DIPK1B, SGMS2, NPAT, TREX2, ZNF844, TRAJ32, TIAM1, INTS13, PAPOLG, SERTAD2, CFB,
SLC25A36, DLC1, GOLGA5, ZNF441, COMMD7, RHOBTB2, SFRP2, EPHA6, DLG3, COMTD1, ABRACL, C19orf47, CEP89, FNDC8, PLK3, CYTH4, NFKBIL1, KIFC1, C5orf24, BRPF1, SLC16A7, USP31, CCL4, VSNL1, MAPK1,
INTU, TAL2, RYBP, TMEM214, AP5Z1, COG6, KANSL1L, CACNG1, KLHL4, CERT1, NIFK, RPL10, ADAMTS16, SEC24D, PELI1, MRPL53, PIP4K2A, DSCC1, IFI35, CHST11, PSD2, CEBPE, SFRP5, TET3, UMPS,
ZSWIM8, ANKDD1A, SEMA3A, RPL21, CDKN1C, SPNS2, MNAT1, KCNH2, NBN, CDK2AP1, ADD3, RFC2, FAM78B, MYO1C, TMEM41B, WNT3, EDRF1, HPS3, SMIM7, CYB5D2, RNPC3, TOGARAM1, CRYZ, IL22RA1, SEMA3B,
B3GAT2, MPIG6B, ZBTB44, SYDE2, FAM174B, MYO1D, C1orf87, FBXO8, TCAP, CEP57, ZNF17, PRDM10, SULT1C2, PAPLN, LYRM1, LGI3, DYNLT2B, GATAD1, SHQ1, MCM3AP, GDNF, RB1, GOLGA6L7, CELF4, AHR,
TRPC3, NOP9, LONRF1, FGFR1, DDX1, TSPAN3, AQP3, ST6GALNAC1, MARCHF7, RNF169, MYH10, CHCHD10, MSI1, DUSP3, STARD10, MEX3A, NPR1, WWP2, HTR1B, ABHD12, UBA5, MYADML2, TAP2, POLD1, HS3ST3B1,
KAT8, DMXL1, EFCAB9, ENO4, IFT80, ABHD13, DICER1, PTGFR, C2orf15, IL17RC, CAT, CNGA3, ELL, TMEM187, BLMH, FUBP1, KLC2, KHDC1, CDKL2, OTX1, RAPGEF4, TRRAP, MGMT, MTRF1, PRKAR2A,
CDK11A, CFAP58, MOB4, SYS1-DBNDD2, PRPF40A, PELI3, MDM2, ENKD1, TIMP2, LCLAT1, HYOU1, CBLN1, AGO1, NIBAN3, SYCP1, CMTR2, NT5E, LOX, TBX1, MACIR, GJD2, SPRR1A, PEX39, ADCK2, CNOT9,
PSMD3, SERPINB1, HARS1, YWHAH, LAMTOR2, TNFRSF10C, MRPL57, DNAAF19, PSMD12, SNTG2, SFTA3, CHRD, ACTN4, E4F1, HIPK2, LZIC, TERT, TNFRSF25, MKX, ABCB9, ESRRG, TANK, SCFD1, CDC26, CSKMT,
MATCAP1, LRFN1, FKSG49, PVRIG, SORBS2, ENPP7, EP400P1, MESD, NRBF2, MTF2, STAG2, AKT2, LDLRAD4, MX1, KRTAP19-5, PARP11, GALM, IL17RA, EI24, LARP1B, IGF2, CAPN14, LDHA, ZNF174, MT-CYB,
TMEM165, SUGCT, XXYLT1, PLEKHG7, CTTN, TESK2, WDR19, C1orf216, TATDN1, ZC3H7B, MED13, KIAA1958, PDCD5, ZMYM4, PNP, TET1, ELOF1, SIVA1, FOXC2, ZNF677, SCAMP5, SH3BGRL3, COX7A2L, MBD2, ADORA2A,
HAPLN1, CDKN2D, MKRN3, COMMD3-BMI1, INTS10, SNTB2, TTC33, PHACTR4, ZNF761, RPL23, RAET1E, ZBTB11, INO80B, SPAG1, ADPRH, NFIX, IL38, UCKL1, EIF4B, SMC6, C2orf92, AOPEP, LDAF1, STOX2, RIBC1,
EHBP1, LGALS3, ABHD16A, CAPN15, KCNK6, CDH19, LIN9, SMAD4, LTA4H, ENSA, ADAMTSL5, RIT1, NOL7, UBE2Q2P16, MT2A, TM2D3, OPRM1, MRPL1, UBQLN2, GMEB2, FAM204A, E2F3, ZNF385B, CFAP251, ACTL6A,
MEPE, EHD2, GSX2, CERS4, TP53TG5, CD276, SUN3, FAM161B, DPH5, LRP8, CHRNA1, ZNF239, FANCL, CDON, KIF1A, FBXO22, C1orf122, ZNF644, NRK, SUMO3, GREM2, SUCLG2, AP1M1, FBXO38, RRAS,
CLCN5, RPLP0, ELAVL3, MAGEB4, FBLN7, RAB11FIP1, FH, SCGB2B2, NR1H2, ISG20L2, GRIPAP1, TXN, DLX1, UTRN, COX8A, BAG3, GIMAP2, GPRC5A, SPZ1, SLC13A4, GRHPR, OR10P1, CR1, ADAMTSL2, TRAPPC12,
TXNRD1, EIF3E, ERLN, SH3GL3, MUC16, KIF20B, UBE2E1, TIPE1, DNAH12, SPRING, CLNS1A, LSR, TMEM253, NUP107, SYSRN, ABCG2, CTNNBIP1, IRS1, AP2S1, PLCD3, NBEA, CDH1, VSTM2A, RPS23, EPB41L4B,
GON7, PLEKHA6, IFT38, SMG7, PPP1R11, NEDD4, APOM, NUFIP2, SCARB1, RPS24, ZNF197, RFTN2, SLC25A26, FES, PRKAB1, MPPED2, ASPSCR1, EPG5, EPB42, WDR24, TIGD6, CCT4, FUBP3, ZCCHC17, UBIAD1,
APOE, TPD52L1, ADCY4, GNL3, CCNDBP1, GNG5, PNPLA3, KRT17, SPATA25, MTFMT, CAMSAP2, DDX39B, FGF5, POFUT2, CLTA, LIMCH1, SKA2, NSD3, SRF, MYH11, TTC6, CCT3, PTRHD1, MRE11, NUBP2,
SNAP91, PDZRN4, GPRASP3, TRAJ50, ZNF229, TBCE, MPP2, TMEM106B, KCNIP2, SCP2, ZNF575, RIPK1, MRPS35, CASP10, CRYBG2, TRIM24, BOP1, TRA2A, RAB1B, SFXN1, TBX19, IMPG1, C5, DOCK8, HAUS6,
RPE, IL13, CCDC82, RICTOR, SKP1, TK2, MIIP, COG7, TPH1, GCAT, RACK1, TMEM135, ING1, MPO, ESRRA, ROCK2, CKS1B, TNRC6C, NOS1AP, MZT1, NUP98, MMP15, SNAPC5, SLC43A1, FSIP1,
TCP10L, C1orf56, HIPK1, OGA, WDR45B, STK32A, AIDA, ARHGEF19, ALG9, ENTREP2, CSK, PSMC3, CFAP97D2, PABIR2, CCDC159, GRK5, YWHAG, TNFAIP1, FABP6, TEP1, LCE2B, EP400, USP49, GMFB, MBOAT2,
BCLAF1, ITGA3, ZNF70, INKA1, PYGL, C2CD3, DNLZ, PEX3, PAGE5, MSANTD3, PXT1, MXD3, TMPPE, KDF1, ENDOU, TFF3, TACSTD2, S1PR1, MYC, GPR17, STX3, TGS1, DHX34, E2F5, NHLRC4,
FGD4, PLA2G1B, RUNDC3B, NUP93, SMIM10L1, GRK6, PRPSAP1, YPEL3, ZNF217, KIF1B, BEGAIN, AKIP1, ZNF547, USH1G, FAM181B, HOXD3, QRFP, EFS, TPD52L2, GORASP2, ZNF511-PRAP1, KPNA6, ZDHHC17, ACSF2, KRTAP2-3,
COPE, MEGF6, ITGB2, SLC35E2A, SECISBP2, ZNF440, CCDC9B, UBE2L3, SLC22A31, CCNT2, DHDH, ZFAND2A, FAM163A, NSDHL, MCRS1, ADHFE1, PRICKLE1, GTPBP1, CENPM, ATP6V0E1, SLC4A1AP, PEX1, WDR47, SURF6, NLRP4,
GMCL1, NALF1, EPM2A, ILF2, ANKRD26, FN3K, DCLK1, HEATR4, CEND1, CPSF6, LIN7B, MARVELD1, RARA, APOC3, DUSP16, LACTB2, ZNF76, POM121, ELMOD3, TRAF1, AAMDC, FASTKD4, NPLOC4, DYNLL1, PIERCE1,
TLCD4-RWDD3, UBE2T, TAS2R9, MEF2A, TEAD4, ZNF268, ZNF592, CMSS1, SNTB1, ZNF821, CIZ1, COL9A2, ABLIM1, ZNF446, SLC35E4, CHERP, ADPGK, ABHD1, SSH3, CDYL2, AOC1, CENPP, ERN1, SCRT1, ARRDC3,
HERC5, MPC2, LNPEP, RPL7, DYM, PIP5K1B, MYO19, TPCN1, TFIP11, PLD1, FAM151B, TMF1, ASCL5, CACFD1, BBC3, KIAA0586, PRELID1, POLE3, ZNF335, HINFP, FAT1, XPOT, MATN2, POLE2, KPNB1,
CYTH2, IGLV3-21, MPI, TTC16, MAN2A1, ZBTB35, GPSM2, SPIDR, IGLV3-19, NCS1, DPF2, DPY19L4, COA8, NEURL1B, CDT1, MS4A13, UBXN1, PCYOX1L, ADISSP, TRMU, IGKJ4, TBC1D25, ZFP37, IDS, SEC22C,
SDHB, HTR5A, MFAP3, RASSF3, WFDC3, ACACA, BAG5, PKD1L2, CCDC163, CCDC152, PHB1, ZBTB7B, RILPL1, NANOS3, LAIR1, SH3BGRL2, EPN3, MCUR1, NLRP2, TECPR2, TTC28, SPOCK3, LARS1, CTH, COX17,
FCRL4, BRWD3, TNS2, SNRPD2, SUB1, TEF, BTBD19, NDUFS2, TRIM16, MATN4, ATF3, ANG, RND1, NLN, TRBV6-1, PDE4A, USP37, PALM2AKAP2, QSOX1, LRRC14B, LIMS2, NGLY1, ATP6V1C1, LTV1, PDK1,
SLC39A9, NRTN, C8orf33, CITED2, MARCHF11, MAST4, RAB6A, C11orf71, VRK1, DLG1, SLC22A17, GKAP1, B9D2, BLTP1, SLC51A, SPAG6, ADRA1D, PLAT, MPV17, CLIP4, QPCT, RGS8, MIPEP, CEACAM21, FGF20,
CLEC4E, ITM2B, MT4, BAHCC1, ZNF148, PLA2G7, LCE1B, DIP2C, NT5DC3, DEDD, MOB3A, ZNF484, DHX16, CYB5D1, KGD4, ZNF618, SH3BP2, POP7, NPHP4, XYLT1, ARHGAP28, GJA3, CASP9, ZNF160, TPGS2,
MFSD11, OXA1L, FBXO17, PHOX2B, WDR62, DNAJB11, MRPL21, PPP2R2C, SGK3, PRAC2, FHL1, PITPNM1, ADORA1, CCDC93, IFT54, FAM117B, LMNB2, UROD, SHANK1, UBE4B, URGCP, PRMT9, GRHL1, ERV3-1, DEFB127,
ADA2, CCAR1, HMGN4, PHOSPHO1, KNL1, NCOA6, CYP39A1, ADCY3, SLC22A16, DBN1, SH2D7, ZNF71, PLLP, COA6, RPA2, YIPF7, GNB5, PNPLA1, C6orf47, ZNF354A, LSM4, C6orf62, LRRC15, EGR1, MS4A15,
PSMD7, CENPV, TBX4, STK10, MPND, EDIL3, VPS41, MYO5C, MAP2K3, PDLIM3, MPP7, PCDHGB5, PRELID3B, BBIP1, CENPE, SSBP3, COX6A2, AWAT2, PCBP4, LPP, GGT7, KIF11, SRSF6, PNCK, CCNL2,
GLMN, CHTF8, CD24, DEPDC7, NAALADL2, LNPK, ECT2, PLS1, F5, NPTN, C11orf98, CDH17, SPATA20, UBOX5, TMEM132E, ASPM, GPR161, TMEM108, PLAC8, ZNF589, EMC9, PABPC1L, TMEM116, KISS1, BPGM,
C2, CREB3, PRELID2, WDR41, SNN, RCC1, FIGLA, LTO1, C1orf232, ADAMTS2, ZNF211, SUPT6H, MROH1, TBC1D22B, ABHD6, MIMS1, CDK5R1, CHD2, TEX30, SAMD4B, TF, ID1, MED23, L3MBTL4, VPS54,
RABGEF1, CHTOP, EXD2, PPCS, TGFBR3, PRAME, PRR14L, AGFG2, BMP8A, GPR137, NFAT5, GPER1, SHC4, ACTR6, SRRM3, MRPL34, CDK5RAP3, HMOX2, ASIC1, NR1H3, ZNF317, ANKRD13C, GPR108, TRAPPC11, FIGN,
PREB, MAGI2, BPIFB4, SH3KBP1, TRIM71, ZMIZ1, ZNF418, FCHSD2, TEX19, JAM3, CLIC3, PXMP4, PCDH9, ADTRP, GDI1, SURF4, USO1, LSM2, SHMT1, VPS16, GALNT4, VAV3, THBS2, RGS10, TNPO3,
GBX2, SREK1IP1, HADH, ZNF611, MYCBP2, TRMT1L, TMEM25, HEMK2, LCE3D, TICRR, OR52B6, DAPK1, PRKCG, CARNMT1, CLDND1, PTK2, KRT20, PRMT7, CLEC2B, SPECC1L, TAB1, IFT70A, FYTTD1, TMEM80, CRELD1,
RNF130, KCNK2, PTGR2, ERCC2, MC5R, INPP5D, C1orf174, TSPAN1, RSPO2, ANKRD27, SLC39A14, ACO2, MYOM3, AADAT, H4C7, KCNK5, SPTBN1, PAX5, CRB1, CD69, CKAP5, PDX1, POR, ZNF287, KCNF1
